Relations of Homo sapiens CS in curated interaction databases, through Pathway Commons

CS interacts with AADAT (BioGRID) [PMID 31536960]; AARS2 (BioGRID) [PMID 34079125]; AASS (BioGRID) [PMID 34079125]; ABCB10 (BioGRID) [PMID 34079125]; ABCB7 (BioGRID) [PMID 32877691, 34079125]; ABHD10 (BioGRID) [PMID 32877691, 34079125]; ACAD9 (BioGRID) [PMID 32877691, 34079125]; ACADM (BioGRID) [PMID 32877691]; ACADSB (BioGRID) [PMID 34079125]; ACADVL (BioGRID) [PMID 32877691, 34079125]; ACAT1 (BioGRID) [PMID 32877691, 34079125]; ACLY (BioGRID) [PMID 26344197]; ACO2 (BioGRID) [PMID 34079125]; ACOT1 (BioGRID) [PMID 32877691, 34079125]; ACOT2 (BioGRID) [PMID 32877691, 34079125]; ACOT9 (BioGRID) [PMID 34079125]; ACOX1 (BioGRID) [PMID 31536960]; ACSS1 (BioGRID) [PMID 34079125]; AFDN (BioGRID) [PMID 34079125]; AFG3L2 (BioGRID) [PMID 32877691, 34079125]; AGA (BioGRID) [PMID 31536960]; AGR2 (BioGRID) [PMID 30575818]; AK3 (BioGRID) [PMID 32877691, 34079125]; AK4 (BioGRID) [PMID 32877691, 34079125]; ALAS1 (BioGRID) [PMID 32877691, 34079125].
CS interacts with ALDH18A1 (BioGRID) [PMID 34079125]; ALDH1B1 (BioGRID) [PMID 34079125]; ALDH2 (BioGRID) [PMID 34079125]; ALDH4A1 (BioGRID) [PMID 32877691]; ALDH7A1 (BioGRID) [PMID 34079125]; ALDOA (BioGRID) [PMID 22863883]; ANGEL2 (BioGRID) [PMID 32877691, 34079125]; ANKRD55 (BioGRID) [PMID 31620119]; ANLN (BioGRID) [PMID 31586073]; ANO7 (BioGRID) [PMID 32176628]; ANXA5 (IntAct/BioGRID) [PMID 27173435]; ARF6 (IntAct) [PMID 17353931]; ARHGAP36 (IntAct/BioGRID) [PMID 32203420]; ARL2 (BioGRID) [PMID 34079125]; ASS1 (BioGRID) [PMID 35271311]; ATAD3A (BioGRID) [PMID 32877691, 34079125]; ATF2 (IntAct/BioGRID) [PMID 22304920]; ATG16L1 (BioGRID) [PMID 30196744]; ATP5F1A (BioGRID) [PMID 34079125]; ATP5F1B (BioGRID) [PMID 32877691, 34079125]; ATP5F1C (BioGRID) [PMID 34079125]; ATP5F1D (BioGRID) [PMID 32877691]; ATP5IF1 (BioGRID) [PMID 32877691, 34079125]; ATP5MF-PTCD1 (BioGRID) [PMID 32877691, 34079125]; ATP5PB (BioGRID) [PMID 32877691, 34079125].
CS interacts with ATP5PD (BioGRID) [PMID 32877691]; ATP5PF (BioGRID) [PMID 32877691, 34079125]; ATP5PO (BioGRID) [PMID 32877691]; ATPAF1 (BioGRID) [PMID 32877691, 34079125]; ATXN7L1 (IntAct/BioGRID) [PMID 30021884]; AUH (BioGRID) [PMID 32877691]; BAG1 (BioGRID) [PMID 34428256]; BCKDHA (BioGRID) [PMID 34079125]; BCOR (BioGRID) [PMID 26687479]; BCS1L (BioGRID) [PMID 32877691, 34079125]; BIRC3 (BioGRID) [PMID 30948266]; C1QBP (BioGRID) [PMID 32877691, 34079125]; C8orf82 (BioGRID) [PMID 34079125]; CABYR (BioGRID) [PMID 34079125]; CAPZB (BioGRID) [PMID 35271311]; CARS2 (BioGRID) [PMID 32877691, 34079125]; CCDC90B (BioGRID) [PMID 32877691]; CCNF (BioGRID) [PMID 33729478]; CDCA3 (BioGRID) [PMID 34079125]; CDK5RAP1 (BioGRID) [PMID 34079125]; CELF1 (BioGRID) [PMID 35831314]; CEP41 (BioGRID) [PMID 34079125]; CFTR (IntAct) [PMID 36012204]; CHCHD4 (BioGRID) [PMID 31536960]; CHID1 (BioGRID) [PMID 31536960].
CS interacts with CHM (IntAct) [PMID 19615732]; CLIP1 (BioGRID) [PMID 35271311]; CLPP (IntAct/BioGRID) [PMID 26058080, 32628020, 32877691, 34079125]; CLPX (BioGRID) [PMID 32877691, 34079125]; COQ5 (BioGRID) [PMID 32877691, 34079125]; COQ8A (BioGRID) [PMID 34079125]; CORO7 (BioGRID) [PMID 34079125]; COX4I1 (BioGRID) [PMID 32877691]; COX5A (BioGRID) [PMID 32877691, 34079125]; COX5B (BioGRID) [PMID 34079125]; COX8A (BioGRID) [PMID 34079125]; CRAT (BioGRID) [PMID 34079125]; CRYAA (HPRD) [PMID 11377425]; CRYAB (BioGRID/HPRD) [PMID 11377425, 16274233, 28130664]; CTPS1 (BioGRID) [PMID 22863883]; CUL3 (BioGRID) [PMID 35563538]; CUL7 (BioGRID) [PMID 24711643]; CUTA (BioGRID) [PMID 31536960]; DAP3 (BioGRID) [PMID 32877691]; DARS2 (BioGRID) [PMID 34079125]; DBT (BioGRID) [PMID 32877691, 34079125]; DCXR (BioGRID) [PMID 34079125]; DDR1 (IntAct) [PMID 22057045]; DDX28 (BioGRID) [PMID 34079125]; DHTKD1 (BioGRID) [PMID 32877691, 34079125].
CS interacts with DHX30 (BioGRID) [PMID 34079125]; DIABLO (BioGRID) [PMID 34079125]; DLAT (BioGRID) [PMID 26344197, 32877691, 34079125]; DLD (BioGRID) [PMID 31536960, 34079125]; DLST (BioGRID) [PMID 32877691, 34079125]; DNAJA3 (BioGRID) [PMID 34079125]; DOCK8 (IntAct/BioGRID) [PMID 32203420]; DYNLL1 (HPRD) [PMID 14760703]; EARS2 (BioGRID) [PMID 32877691, 34079125]; ECH1 (BioGRID) [PMID 34079125]; ECHS1 (BioGRID) [PMID 31536960, 32877691, 34079125]; ECI1 (BioGRID) [PMID 31536960]; ECI2 (BioGRID) [PMID 32877691, 34079125]; ECSIT (BioGRID) [PMID 32877691, 34079125]; ECT2 (BioGRID) [PMID 31586073]; EGLN3 (BioGRID) [PMID 26972000]; EIF5B (IntAct/BioGRID) [PMID 27173435]; EIF6 (IntAct) [PMID 17353931]; ELAC2 (BioGRID) [PMID 32877691, 34079125]; ENO2 (BioGRID) [PMID 31536960]; ERAL1 (BioGRID) [PMID 32877691, 34079125]; ETFA (BioGRID) [PMID 32877691, 34079125]; ETFB (BioGRID) [PMID 32877691, 34079125]; EZH2 (BioGRID) [PMID 36517590]; FASTKD1 (BioGRID) [PMID 34079125].
CS interacts with FASTKD2 (BioGRID) [PMID 32877691, 34079125]; FASTKD3 (BioGRID) [PMID 34079125]; FASTKD5 (BioGRID) [PMID 32877691, 34079125]; FDX1 (BioGRID) [PMID 34079125]; FECH (BioGRID) [PMID 32877691, 34079125]; FLAD1 (BioGRID) [PMID 34079125]; FNDC3A (BioGRID) [PMID 32963011]; GADD45GIP1 (BioGRID) [PMID 32877691]; GARS1 (BioGRID) [PMID 34079125]; GATB (BioGRID) [PMID 32877691, 34079125]; GATD3 (BioGRID) [PMID 32877691, 34079125]; GFM1 (BioGRID) [PMID 32877691, 34079125]; GLS (BioGRID) [PMID 32877691, 34079125]; GLUD1 (BioGRID) [PMID 32877691, 34079125]; GPI (IntAct/BioGRID) [PMID 27173435]; GRPEL1 (BioGRID) [PMID 32877691, 34079125]; GRSF1 (BioGRID) [PMID 29395067, 32877691, 34079125]; GSR (BioGRID) [PMID 31536960]; GSTK1 (BioGRID) [PMID 32877691, 34079125]; GTPBP10 (BioGRID) [PMID 32877691, 34079125]; GTPBP3 (BioGRID) [PMID 32877691, 34079125]; GUF1 (BioGRID) [PMID 32877691, 34079125]; HADH (BioGRID) [PMID 32877691, 34079125]; HADHA (BioGRID) [PMID 32877691, 34079125]; HARS2 (BioGRID) [PMID 34079125].
CS interacts with HDAC5 (BioGRID) [PMID 21081666]; HEATR3 (BioGRID) [PMID 35271311]; HIBCH (BioGRID) [PMID 34079125]; HINT2 (BioGRID) [PMID 32877691, 34079125]; HLA-B (IntAct) [PMID 17353931]; HMGCS1 (BioGRID) [PMID 31536960]; HNF4A (BIND) [PMID 14988562]; HNRNPAB (BioGRID) [PMID 32877691]; HNRNPDL (BioGRID) [PMID 32877691]; HNRNPL (BioGRID) [PMID 32877691]; HSD17B10 (BioGRID) [PMID 22496890, 32877691, 34079125]; HSDL2 (BioGRID) [PMID 32877691, 34079125]; HSPA8 (BioGRID) [PMID 32687490, 36866961]; HSPA9 (BioGRID) [PMID 34079125]; HSPB1 (BioGRID) [PMID 10383393, 28130664]; HSPD1 (IntAct/BioGRID) [PMID 29568061, 34079125]; HSPE1 (IntAct/BioGRID) [PMID 30021884, 32877691, 34079125]; HTRA2 (BioGRID) [PMID 31536960]; HUWE1 (BioGRID) [PMID 25147182]; IARS2 (BioGRID) [PMID 32877691, 34079125]; IBA57 (BioGRID) [PMID 32877691, 34079125]; IDH1 (BioGRID) [PMID 31536960]; IDH2 (BioGRID) [PMID 34079125]; IDH3A (BioGRID) [PMID 26344197]; IDH3B (BioGRID) [PMID 34079125].
CS interacts with ISCU (BioGRID) [PMID 34079125]; IVD (BioGRID) [PMID 32877691]; KGD4 (BioGRID) [PMID 32877691, 34079125]; KIF20A (BioGRID) [PMID 31586073]; KIF23 (BioGRID) [PMID 31586073]; KRT17 (BioGRID) [PMID 29859926]; KYNU (BioGRID) [PMID 35831314]; LAMP2 (BioGRID) [PMID 34079125, 36866961]; LAP3 (BioGRID) [PMID 31536960, 35831314]; LARS2 (BioGRID) [PMID 32877691, 34079125]; LCOR (IntAct) [PMID 35914814]; LETM1 (BioGRID) [PMID 32877691, 34079125]; LINC01554 (BioGRID) [PMID 30809309]; LONP1 (BioGRID) [PMID 32877691, 34079125]; LOXL2 (BioGRID) [PMID 31409639]; LRPPRC (BioGRID) [PMID 32877691, 34079125]; LRRK2 (IntAct) [PMID 31046837]; LYPLAL1 (BioGRID) [PMID 32877691, 34079125]; LYRM2 (BioGRID) [PMID 34079125]; LYRM4 (BioGRID) [PMID 32877691, 34079125]; LYRM7 (BioGRID) [PMID 32877691, 34079125]; MAEL (BioGRID) [PMID 36866961]; MAP3K7 (IntAct/BioGRID) [PMID 32707033]; MAPT (IntAct) [PMID 35063084]; MCC (IntAct) [PMID 17353931].
CS interacts with MCM2 (BioGRID) [PMID 25963833]; MCUB (BioGRID) [PMID 32877691]; MCUR1 (BioGRID) [PMID 32877691]; MDH1 (BioGRID) [PMID 31536960]; MDH2 (BioGRID/HPRD) [PMID 9792662, 32877691, 34079125]; ME2 (BioGRID) [PMID 32877691, 34079125]; MEPCE (BioGRID) [PMID 29845934]; METTL14 (IntAct/BioGRID) [PMID 29507755]; METTL15 (BioGRID) [PMID 32877691, 34079125]; METTL17 (BioGRID) [PMID 32877691]; MGME1 (BioGRID) [PMID 32877691, 34079125]; MMAB (BioGRID) [PMID 32877691, 34079125]; MMP13 (BioGRID) [PMID 33961781]; MMUT (BioGRID) [PMID 32877691, 34079125]; MOV10 (BioGRID) [PMID 22658674]; MRM3 (BioGRID) [PMID 32877691, 34079125]; MRPL1 (BioGRID) [PMID 32877691]; MRPL10 (BioGRID) [PMID 32877691, 34079125]; MRPL11 (BioGRID) [PMID 32877691]; MRPL12 (BioGRID) [PMID 32877691, 34079125]; MRPL13 (BioGRID) [PMID 32877691]; MRPL14 (BioGRID) [PMID 32877691]; MRPL15 (BioGRID) [PMID 32877691]; MRPL17 (BioGRID) [PMID 32877691]; MRPL18 (BioGRID) [PMID 32877691].
CS interacts with MRPL19 (BioGRID) [PMID 32877691, 34079125]; MRPL2 (BioGRID) [PMID 32877691]; MRPL20 (BioGRID) [PMID 32877691, 34079125]; MRPL21 (BioGRID) [PMID 32877691, 34079125]; MRPL22 (BioGRID) [PMID 32877691]; MRPL23 (BioGRID) [PMID 32877691]; MRPL24 (BioGRID) [PMID 32877691, 34079125]; MRPL27 (BioGRID) [PMID 32877691]; MRPL28 (BioGRID) [PMID 32877691]; MRPL3 (BioGRID) [PMID 32877691]; MRPL30 (BioGRID) [PMID 32877691]; MRPL37 (BioGRID) [PMID 32877691, 34079125]; MRPL38 (BioGRID) [PMID 32877691]; MRPL39 (BioGRID) [PMID 32877691]; MRPL4 (BioGRID) [PMID 32877691]; MRPL40 (BioGRID) [PMID 32877691, 34079125]; MRPL41 (BioGRID) [PMID 34079125]; MRPL42 (BioGRID) [PMID 32877691, 34079125]; MRPL43 (BioGRID) [PMID 32877691]; MRPL44 (BioGRID) [PMID 32877691, 34079125]; MRPL45 (BioGRID) [PMID 32877691, 34079125]; MRPL46 (BioGRID) [PMID 32877691, 34079125]; MRPL47 (BioGRID) [PMID 32877691]; MRPL48 (BioGRID) [PMID 32877691, 34079125]; MRPL49 (BioGRID) [PMID 32877691].
CS interacts with MRPL50 (BioGRID) [PMID 32877691]; MRPL52 (BioGRID) [PMID 32877691]; MRPL55 (BioGRID) [PMID 32877691]; MRPL58 (BioGRID) [PMID 32877691]; MRPL9 (BioGRID) [PMID 32877691]; MRPS10 (BioGRID) [PMID 32877691]; MRPS11 (BioGRID) [PMID 34079125]; MRPS12 (BioGRID) [PMID 32877691]; MRPS14 (BioGRID) [PMID 32877691, 34079125]; MRPS16 (BioGRID) [PMID 32877691]; MRPS17 (BioGRID) [PMID 32877691, 34079125]; MRPS18A (BioGRID) [PMID 32877691]; MRPS18B (BioGRID) [PMID 32877691, 34079125]; MRPS18C (BioGRID) [PMID 32877691]; MRPS2 (BioGRID) [PMID 32877691, 34079125]; MRPS22 (BioGRID) [PMID 32877691, 34079125]; MRPS23 (BioGRID) [PMID 32877691, 34079125]; MRPS24 (BioGRID) [PMID 32877691, 34079125]; MRPS25 (BioGRID) [PMID 32877691]; MRPS26 (BioGRID) [PMID 32877691, 34079125]; MRPS27 (BioGRID) [PMID 32877691, 34079125]; MRPS28 (BioGRID) [PMID 32877691, 34079125]; MRPS30 (BioGRID) [PMID 32877691]; MRPS31 (BioGRID) [PMID 32877691, 34079125]; MRPS33 (BioGRID) [PMID 32877691].
CS interacts with MRPS34 (BioGRID) [PMID 32877691, 34079125]; MRPS35 (BioGRID) [PMID 32877691, 34079125]; MRPS5 (BioGRID) [PMID 32877691, 34079125]; MRPS6 (BioGRID) [PMID 32877691]; MRPS7 (BioGRID) [PMID 32877691, 34079125]; MRPS9 (BioGRID) [PMID 32877691, 34079125]; MRRF (BioGRID) [PMID 32877691]; MTERF3 (BioGRID) [PMID 32877691, 34079125]; MTG1 (BioGRID) [PMID 32877691]; MTG2 (BioGRID) [PMID 32877691]; MTHFD1L (BioGRID) [PMID 34079125]; MTHFD2 (BioGRID) [PMID 34079125]; MTIF2 (BioGRID) [PMID 32877691, 34079125]; MTIF3 (BioGRID) [PMID 32877691]; MTNAP1 (BioGRID) [PMID 32877691, 34079125]; MTPAP (BioGRID) [PMID 32877691, 34079125]; MTRES1 (BioGRID) [PMID 32877691, 34079125]; MTRF1 (BioGRID) [PMID 32877691]; MTRF1L (BioGRID) [PMID 32877691, 34079125]; MTRFR (BioGRID) [PMID 32877691]; MYC (BioGRID) [PMID 29467282]; NARS2 (BioGRID) [PMID 32877691]; NDUFA10 (BioGRID) [PMID 34079125]; NDUFA12 (BioGRID) [PMID 32877691, 34079125]; NDUFA2 (BioGRID) [PMID 32877691].
CS interacts with NDUFA5 (BioGRID) [PMID 32877691]; NDUFA6 (BioGRID) [PMID 32877691, 34079125]; NDUFA7 (BioGRID) [PMID 32877691]; NDUFA9 (BioGRID) [PMID 32877691]; NDUFAB1 (BioGRID) [PMID 32877691]; NDUFAF1 (BioGRID) [PMID 32877691, 34079125]; NDUFAF2 (BioGRID) [PMID 32877691, 34079125]; NDUFAF3 (BioGRID) [PMID 32877691]; NDUFAF4 (BioGRID) [PMID 32877691, 34079125]; NDUFAF5 (BioGRID) [PMID 34079125]; NDUFAF7 (BioGRID) [PMID 32877691, 34079125]; NDUFS1 (BioGRID) [PMID 32877691, 34079125]; NDUFS2 (BioGRID) [PMID 32877691, 34079125]; NDUFS3 (BioGRID) [PMID 32877691, 34079125]; NDUFS4 (BioGRID) [PMID 32877691]; NDUFS6 (BioGRID) [PMID 32877691, 34079125]; NDUFS7 (BioGRID) [PMID 32877691]; NDUFS8 (BioGRID) [PMID 32877691]; NDUFV1 (BioGRID) [PMID 32877691]; NDUFV2 (BioGRID) [PMID 32877691, 34079125]; NDUFV3 (BioGRID) [PMID 32877691, 34079125]; NFS1 (BioGRID) [PMID 32877691, 34079125]; NFU1 (BioGRID) [PMID 31536960, 34079125]; NGRN (BioGRID) [PMID 34079125]; NIPSNAP1 (BioGRID) [PMID 32877691].
CS interacts with NME4 (BioGRID) [PMID 32877691, 34079125]; NNT (BioGRID) [PMID 32877691, 34079125]; NOA1 (BioGRID) [PMID 32877691, 34079125]; NPC1 (BioGRID) [PMID 33144569]; NR2C2 (BioGRID) [PMID 30463901]; NT5DC2 (BioGRID) [PMID 32877691, 34079125]; NTRK1 (BioGRID) [PMID 25921289]; NUBPL (BioGRID) [PMID 34079125]; NUDT19 (BioGRID) [PMID 34079125]; NXF1 (BioGRID) [PMID 22658674]; OAT (BioGRID) [PMID 31536960, 32877691, 34079125]; OGDH (BioGRID) [PMID 32877691]; OTUB1 (IntAct) [PMID 26752685]; OXA1L (BioGRID) [PMID 32877691, 34079125]; OXCT1 (BioGRID) [PMID 31536960, 34079125]; OXSM (BioGRID) [PMID 34079125]; PA2G4 (IntAct/BioGRID) [PMID 27173435]; PAK2 (IntAct/BioGRID) [PMID 32707033]; PAM16 (BioGRID) [PMID 32877691]; PDE12 (BioGRID) [PMID 32877691, 34079125]; PDHA1 (BioGRID) [PMID 32877691, 34079125]; PDHX (BioGRID) [PMID 26344197]; PDK1 (BioGRID) [PMID 32877691, 34079125]; PDK3 (BioGRID) [PMID 32877691, 34079125]; PDP1 (BioGRID) [PMID 34079125].
CS interacts with PDPR (BioGRID) [PMID 32877691, 34079125]; PER2 (BioGRID) [PMID 35122331]; PGD (BioGRID) [PMID 31536960]; PHB1 (BioGRID) [PMID 32877691, 34079125]; PHB2 (BioGRID) [PMID 34079125]; PHOSPHO1 (IntAct/BioGRID) [PMID 28330616]; PITRM1 (BioGRID) [PMID 34079125]; PLEC (IntAct/BioGRID) [PMID 30021884]; PLEKHA4 (BioGRID) [PMID 31091453]; PMPCA (BioGRID) [PMID 32877691]; PMPCB (BioGRID) [PMID 32877691]; PNPLA8 (BioGRID) [PMID 32877691, 34079125]; PNPT1 (BioGRID) [PMID 32877691, 34079125]; POLDIP2 (BioGRID) [PMID 32877691, 34079125]; POLG (BioGRID) [PMID 32877691, 34079125]; POLRMT (BioGRID) [PMID 32877691, 34079125]; PPA2 (BioGRID) [PMID 32877691, 34079125]; PPIF (BioGRID) [PMID 32877691, 34079125]; PRDX3 (BioGRID) [PMID 32877691]; PREPL (BioGRID) [PMID 32877691, 34079125]; PRKCZ (IntAct/BioGRID) [PMID 32707033]; PRKD1 (IntAct/BioGRID) [PMID 31980649]; PRKN (BioGRID) [PMID 35256949, 35509820]; PRMT1 (BioGRID) [PMID 34728620]; PRORP (BioGRID) [PMID 34079125].
CS interacts with PTCD3 (BioGRID) [PMID 32877691, 34079125]; PUS1 (BioGRID) [PMID 34079125]; PYCR1 (BioGRID) [PMID 32877691, 34079125]; PYCR2 (BioGRID) [PMID 32877691, 34079125]; QRSL1 (BioGRID) [PMID 32877691, 34079125]; RAE1 (BioGRID) [PMID 19615732]; RBFA (BioGRID) [PMID 34079125]; RBM39 (BioGRID) [PMID 28302793]; RBMX (BioGRID) [PMID 32877691]; RECQL4 (BioGRID) [PMID 29229926]; REXO2 (BioGRID) [PMID 31536960]; RHOG (BioGRID) [PMID 31871319]; RIPK4 (IntAct/BioGRID) [PMID 32707033]; RPUSD4 (BioGRID) [PMID 32877691, 34079125]; RTN4IP1 (BioGRID) [PMID 32877691, 34079125]; SDHA (BioGRID) [PMID 26344197, 32877691, 34079125]; SDHAF3 (BioGRID) [PMID 34079125]; SDHB (BioGRID) [PMID 26344197, 32877691, 34079125]; SGK1 (IntAct) [PMID 17353931]; SH2D3C (IntAct/BioGRID) [PMID 31980649]; SHC1 (BioGRID) [PMID 32877691, 34079125]; SHMT2 (BioGRID) [PMID 22658674, 32877691, 34079125]; SIRT3 (BioGRID) [PMID 31108370]; SIRT5 (BioGRID) [PMID 35770730]; SLC25A4 (BioGRID) [PMID 34079125].
CS interacts with SLC30A9 (BioGRID) [PMID 32877691, 34079125]; SLIRP (BioGRID) [PMID 32877691]; SMURF1 (BioGRID) [PMID 34662580]; SND1 (IntAct/BioGRID) [PMID 27173435]; SNRPB2 (IntAct/BioGRID) [PMID 27173435]; SOD2 (BioGRID) [PMID 31536960]; SPRYD4 (BioGRID) [PMID 34079125]; SSBP1 (BioGRID) [PMID 32877691, 34079125]; STOML2 (BioGRID) [PMID 32877691, 34079125]; STRAP (BioGRID) [PMID 31536960]; SUCLA2 (BioGRID) [PMID 32877691, 34079125]; SUCLG1 (BioGRID) [PMID 32877691]; SUCLG2 (BioGRID) [PMID 31536960, 34079125]; SUPV3L1 (BioGRID) [PMID 34079125]; SURF1 (BioGRID) [PMID 32877691]; TAB1 (HPRD) [PMID 14743216]; TAB2 (IntAct/BioGRID/HPRD) [PMID 14743216]; TACO1 (BioGRID) [PMID 32877691, 34079125]; TAGLN (IntAct) [PMID 32774160]; TARS2 (BioGRID) [PMID 32877691, 34079125]; TBRG4 (BioGRID) [PMID 32877691, 34079125]; TEFM (BioGRID) [PMID 34079125]; TF (BioGRID) [PMID 31536960]; TFAM (BioGRID) [PMID 32877691, 34079125]; THEM4 (BioGRID) [PMID 32877691, 34079125].
CS interacts with THG1L (BioGRID) [PMID 32877691, 34079125]; THNSL1 (BioGRID) [PMID 32877691, 34079125]; TIMM44 (BioGRID) [PMID 32877691, 34079125]; TMEM70 (BioGRID) [PMID 32877691]; TRAF6 (IntAct) [PMID 17353931]; TRAP1 (IntAct/BioGRID) [PMID 27173435, 31536960, 34079125]; TRIM25 (BioGRID) [PMID 29117863]; TRIM67 (BioGRID) [PMID 36215168]; TRMT10C (BioGRID) [PMID 32877691, 34079125]; TRMT11 (BioGRID) [PMID 34079125]; TRMT2B (BioGRID) [PMID 34079125]; TRMT5 (BioGRID) [PMID 34079125]; TRMT61B (BioGRID) [PMID 32877691, 34079125]; TRUB2 (BioGRID) [PMID 32877691]; TSFM (BioGRID) [PMID 32877691, 34079125]; TUFM (BioGRID) [PMID 32877691]; TWNK (BioGRID) [PMID 32877691, 34079125]; TXNRD2 (BioGRID) [PMID 31536960]; TYK2 (BioGRID) [PMID 31536960]; UBE2N (IntAct/BioGRID) [PMID 27173435]; UBL4A (BioGRID) [PMID 23246001]; UQCC1 (BioGRID) [PMID 32877691, 34079125]; UQCRB (BioGRID) [PMID 34079125]; UQCRC2 (BioGRID) [PMID 34079125]; UQCRFS1 (BioGRID) [PMID 31536960, 34079125].
CS interacts with USP11 (IntAct/BioGRID) [PMID 19615732]; USP15 (BioGRID) [PMID 28276505]; VARS2 (BioGRID) [PMID 32877691, 34079125]; VCP (BioGRID) [PMID 35562734]; VRK1 (BioGRID) [PMID 28927264]; VWA8 (BioGRID) [PMID 32877691, 34079125]; WARS2 (BioGRID) [PMID 34079125]; YARS2 (BioGRID) [PMID 34079125]; YWHAB (BioGRID) [PMID 31536960]; ZDHHC5 (IntAct) [PMID 31402609]; ZNF207 (IntAct/BioGRID) [PMID 27173435]; ZRANB1 (BioGRID) [PMID 35944360].
CS is in a complex with TAB1 (CORUM) [PMID 14743216]; TAB2 (CORUM) [PMID 14743216].